Organism: Homo sapiens
Source: Enrichr library BioPlex 2017
Set type: proteins that physically interact with the named protein or belong to its complex
Resource: http://bioplex.hms.harvard.edu/

Genes (14):
PPOX PCCA POLG NARS2 LARS2 NUDT19 PDPR UBR4 ACSF2 CPS1 MCCC1 FDXR CLUH IARS2

Gene list: ACSM5
